# xanthosine transport

Organism: Escherichia coli K-12
Source: Gene Ontology annotations
Aspect: biological process
Evidence codes: IEA electronic annotation

The directed movement of xanthosine, xanthine riboside, into, out of or within a cell, or between cells, by means of some agent such as a transporter or pore.

Genes annotated directly (1):
- xapB (xanthosine:H(+) symporter XapB): involved in, IEA

Identifier: GO:0015863
Parent terms: is a nucleoside transport
